Organism: Homo sapiens
Source: miEAA, GO Annotations indirect mature

microRNAs (188):
hsa-miR-338-5p, hsa-miR-6825-5p, hsa-miR-424-5p, hsa-miR-103a-3p, hsa-miR-3609, hsa-miR-93-5p, hsa-miR-548ah-5p, hsa-miR-3927-3p, hsa-miR-16-5p, hsa-miR-7111-5p, hsa-miR-6871-5p, hsa-miR-181a-2-3p, hsa-miR-296-3p, hsa-miR-374c-5p, hsa-miR-2355-5p, hsa-miR-367-3p, hsa-miR-6779-5p, hsa-miR-504-3p, hsa-miR-335-5p, hsa-miR-497-5p, hsa-miR-302e, hsa-miR-106a-5p, hsa-miR-6077, hsa-miR-519c-3p, hsa-miR-140-5p,
hsa-miR-4311, hsa-miR-7160-3p, hsa-miR-6134, hsa-miR-33a-5p, hsa-miR-4747-5p, hsa-miR-15a-5p, hsa-miR-92a-3p, hsa-miR-520c-3p, hsa-miR-6822-5p, hsa-miR-302c-3p, hsa-miR-4777-5p, hsa-miR-4436b-5p, hsa-miR-520c-5p, hsa-miR-20a-5p, hsa-miR-1273h-5p, hsa-miR-331-3p, hsa-miR-6894-5p, hsa-miR-548x-5p, hsa-miR-519c-5p, hsa-miR-6780b-5p, hsa-let-7e-5p, hsa-miR-23b-3p, hsa-miR-195-5p, hsa-miR-5698, hsa-miR-519b-5p,
hsa-miR-92b-3p, hsa-miR-6799-5p, hsa-miR-6794-5p, hsa-miR-6797-5p, hsa-miR-520a-3p, hsa-miR-4716-3p, hsa-miR-140-3p, hsa-miR-527, hsa-miR-1299, hsa-miR-219a-2-3p, hsa-miR-6130, hsa-miR-3935, hsa-miR-3689c, hsa-miR-130a-3p, hsa-miR-8067, hsa-miR-519a-3p, hsa-miR-6735-3p, hsa-miR-526b-3p, hsa-miR-30a-5p, hsa-miR-875-3p, hsa-miR-32-5p, hsa-miR-6750-5p, hsa-miR-5579-3p, hsa-miR-6838-5p, hsa-miR-4271,
hsa-miR-219b-3p, hsa-miR-6883-5p, hsa-miR-661, hsa-miR-1249-5p, hsa-miR-106a-3p, hsa-miR-1911-5p, hsa-miR-590-3p, hsa-miR-545-3p, hsa-miR-5584-5p, hsa-miR-520e-3p, hsa-miR-4756-5p, hsa-miR-520b-3p, hsa-miR-4728-5p, hsa-miR-769-5p, hsa-miR-519b-3p, hsa-miR-4510, hsa-miR-6128, hsa-miR-4731-3p, hsa-miR-149-3p, hsa-miR-3689d, hsa-miR-548aw, hsa-miR-20b-5p, hsa-miR-301a-3p, hsa-miR-6508-5p, hsa-miR-6780a-5p,
hsa-miR-372-3p, hsa-miR-24-3p, hsa-miR-2110, hsa-miR-1277-5p, hsa-miR-6785-5p, hsa-miR-548f-5p, hsa-miR-3689a-3p, hsa-miR-590-5p, hsa-miR-30b-3p, hsa-miR-155-5p, hsa-miR-183-3p, hsa-miR-21-5p, hsa-miR-320a-3p, hsa-miR-548p, hsa-miR-6857-5p, hsa-miR-518f-5p, hsa-miR-6742-5p, hsa-miR-3150a-3p, hsa-miR-6865-5p, hsa-miR-3666, hsa-miR-1321, hsa-miR-6831-5p, hsa-miR-2278, hsa-miR-526a-5p, hsa-miR-3689b-3p,
hsa-miR-6869-5p, hsa-miR-6870-5p, hsa-miR-4452, hsa-miR-6133, hsa-miR-4801, hsa-miR-5196-5p, hsa-miR-124-3p, hsa-miR-450a-2-3p, hsa-miR-655-3p, hsa-miR-6129, hsa-miR-665, hsa-miR-6127, hsa-miR-106b-5p, hsa-miR-130a-5p, hsa-miR-4282, hsa-miR-6851-5p, hsa-miR-181b-5p, hsa-miR-454-3p, hsa-miR-6763-5p, hsa-miR-548aj-5p, hsa-miR-302a-5p, hsa-miR-23a-3p, hsa-miR-7106-5p, hsa-miR-15b-5p, hsa-miR-3944-5p,
hsa-miR-6840-3p, hsa-miR-25-3p, hsa-miR-518a-5p, hsa-miR-518e-5p, hsa-miR-302d-3p, hsa-miR-373-3p, hsa-miR-363-3p, hsa-miR-519d-3p, hsa-miR-7153-3p, hsa-miR-518d-5p, hsa-miR-4723-5p, hsa-miR-523-5p, hsa-miR-6815-5p, hsa-miR-6881-5p, hsa-miR-520d-3p, hsa-miR-1-3p, hsa-miR-4796-3p, hsa-miR-3123, hsa-miR-519a-5p, hsa-miR-23c, hsa-miR-548g-5p, hsa-miR-7-5p, hsa-miR-4725-3p, hsa-miR-4295, hsa-miR-6509-3p,
hsa-miR-17-5p, hsa-miR-10a-5p, hsa-miR-4804-3p, hsa-miR-301b-3p, hsa-miR-577, hsa-miR-4739, hsa-miR-26b-5p, hsa-miR-130b-3p, hsa-miR-302a-3p, hsa-miR-302b-3p, hsa-miR-522-5p, hsa-miR-296-5p, hsa-miR-409-5p

microRNA set: RNA polymerase II, holoenzyme (GO:0016591)
